Organism: Canis lupus familiaris
Source: Gene Ontology annotations
Aspect: molecular function
Evidence codes: IBA biological aspect of ancestor; IEA electronic annotation

Genes annotated directly (3):
- LIG3: enables, IEA; IBA
- LIG4: enables, IEA; IBA
- LIG1: enables, IEA; IBA

GO term: DNA ligase (ATP) activity
Catalysis of the reaction: ATP + deoxyribonucleotide(n) + deoxyribonucleotide(m) = AMP + diphosphate + deoxyribonucleotide(n+m).
Identifier: GO:0003910
Parent terms: is a DNA ligase activity
